Organism: Rattus norvegicus
Source: Gene Ontology annotations
Aspect: molecular function
Evidence codes: IBA biological aspect of ancestor; IEA electronic annotation; ISO sequence orthology

Genes annotated directly (4):
- Acvr1c (activin A receptor type 1C): enables, ISO
- Cfc1 (cryptic, EGF-CFC family member 1): enables, IBA
- Cripto (cripto, EGF-CFC family member): enables, IBA; ISO
- Lefty1 (left right determination factor 1): enables, IEA; ISO

GO term: nodal binding
Binding to a nodal protein, a member of the transforming growth factor-beta superfamily.
Identifier: GO:0038100
Parent terms: is a protein binding
